DLX3 (distal-less homeobox 3)
Homo sapiens, ChEA3 tissue library, osteoblast

Content: genes co-expressed with the factor in samples of this tissue

Co-expressed genes (300):
IL13RA2, ERO1A, DLX4, SLC6A4, NDRG1, KCTD11, PCOLCE2, PTPRH, CA9, TIMP3, TREM1, NTS, OFD1P5Y, ISM2, SLAMF9, RP1-229K20.5, ATP1A3, FGL2, CREG2, SPAG4, IGSF9B, IGLON5, CTB-60B18.17, ANPEP, DLK1,
C2orf72, LCE3D, S100B, RET, ZP1, HILPDA, KISS1R, MMP19, ENO2, KRT33B, PLAT, F3, SLC2A5, TEK, RP11-441M10.1, ZNF395, SYT7, NMNAT2, CTB-60B18.15, PFKFB3, COXFA4L2, CH17-13I23.2, SPINT4, NTF4, KCNA7,
GYS1, CDA, ADPRHL1, OR1J4, CASKIN1, ATG9B, LINC03040, TPBGL, LHB, IL33, GPER1, DHRS9, MUC13, GPR146, ADRA2B, RP11-155G14.5, PLOD2, PPP1R14C, GFRA2, STK35, PDE4C, EEF1A2, RPL17P50, CRLF1, MXI1,
CTB-60B18.6, BNIP3, GPI, IFNE, IGFBP3, RIMKLA, ADGRL4, MMP10, KRT18P56, FIBCD1, SYNPO, COL22A1, RP11-432I13.6, CGB3, ALK, PFKFB4, CFAP20DC, LXN, CD55, ALDOC, PTPN22, PPP1R3G, ENKUR, SRD5A3, PLA2G2A,
ERRFI1, CFAP96, GBE1, DNASE1L3, SLC16A1, APLN, LLPHP1, RP11-686N4.1, TSPY2, AC008694.3, NPTX1, BICDL2, SDAD1P4, MTND2P19, RP11-304F15.5, MCHR1, LRRC10B, TSKS, BMP6, ADTRP, EIF4EP4, CTB-60B18.10, ADSS1, CAMKK1, CTAGE6,
CNOT8, RHCG, EFNA3, CA12, HLA-J, MT3, GRB14, RP11-491H9.4, BNIP3L, DEPP1, ACOT11, OR4D6, CTB-60B18.22, HSD3B7, TAF9B, AQP10, SERPINE1, FAM162A, TCAF2P1, OR1J2, FGF11, PRELP, FAM13A, AKR7A2P1, DAW1,
RP11-474D14.2, KCNC4, PAICSP6, ARFGEF3, LRRC8C, ITPR1, ANKRD37, GABBR2, SLC38A5, ZBTB8OSP1, P4HA1, CRACR2B, MGAT5, HLA-G, FRMPD4, C10orf90, RP11-61L23.2, MTND1P34, PKP3, ANGPTL4, NDNF, SLCO4A1, B4GALT4, ESYT3, SYTL3,
OR1Q1, PGK1, NIM1K, SLC6A8, LCN1, WFIKKN1, CCT6P4, PGF, GLYATL2, MNMIP1, HOXA4, EGLN1, VKORC1, CLDN14, LOX, STC1, POFUT4, ALG1L2, CGB2, ADAM1A, HMOX1, SLC2A13, NXPH4, ZNF474, GJC2,
DDX41, PAQR9, KRT8P43, CREB5, AGPAT4, BRD7P6, HTR6, ICAM5, APOA4, FAM43B, GRIN1, OSCAR, STAC2, GNRH1, ERGIC1, IPMK, CDON, C12orf56, ASCL2, VEGFA, B4GALT1, ALOX15B, STAC, PODXL, TPD52,
RGS20, PNMA2, FGF2, RNF185, VWA1, RP11-77P16.3, PDK1, ISLR2, PPP1R3C, RAB40A, GLYATL1, GPAM, CGB7, NLRP3P1, AC008264.4, RP11-1G11.2, KDM3A, ALKBH5, HTR5A, RP11-93K22.1, ZNF680P1, PYGM, RP11-618M23.1, OLFM1, FBLN7,
LY6K, TAS1R1, CGB8, NT5E, MCF2L, PTHLH, BPNT2, ZMYND8, SLC2A1, HOXC10, ESR2, ECEL1, WNT9A, ANO7, RERGL, TRH, PENK, ECM1, FST, JADE1, FER1L4, ARLN, PRKAA2, LOXL3, UBL3,
ZPLD1, MYOM3, CTD-2194F4.2, UAP1, RP1-152L7.5, OR10W1, IGKV1D-37, MTCO1P7, SLC9B1P1, TRAV15, HK2, RP11-107C16.2, RP11-10A14.8, RP11-232A1.2, ELFN2, XXBAC-BCX360G3.2, XXBAC-BPG554J19.2, XXBAC-BPG541D20.6, RP11-249L12.1, CPA6, ASPH, DUX4L16, ZNF541, NDUFB9P2, F8
